Organism: Homo sapiens
Source: miEAA, KEGG mature

microRNAs (540):
hsa-miR-25-3p, hsa-miR-888-3p, hsa-miR-216a-3p, hsa-miR-3689a-3p, hsa-miR-4804-5p, hsa-miR-8085, hsa-miR-7515, hsa-miR-5584-3p, hsa-miR-939-3p, hsa-miR-6827-3p, hsa-miR-627-5p, hsa-miR-202-3p, hsa-miR-339-5p, hsa-miR-4272, hsa-miR-6077, hsa-miR-6858-5p, hsa-miR-6890-3p, hsa-miR-6124, hsa-miR-500a-3p, hsa-miR-194-5p, hsa-miR-324-3p, hsa-miR-4500, hsa-miR-485-5p, hsa-miR-671-5p, hsa-miR-4525,
hsa-miR-1343-5p, hsa-miR-454-3p, hsa-miR-223-3p, hsa-miR-1321, hsa-miR-491-5p, hsa-miR-3160-3p, hsa-miR-6511a-5p, hsa-miR-1912-3p, hsa-miR-877-3p, hsa-miR-6881-3p, hsa-miR-3691-5p, hsa-miR-5186, hsa-miR-548bb-3p, hsa-miR-589-5p, hsa-miR-6867-5p, hsa-miR-149-5p, hsa-miR-558, hsa-miR-148a-5p, hsa-miR-224-5p, hsa-miR-6780a-3p, hsa-miR-6888-3p, hsa-miR-6869-5p, hsa-miR-5698, hsa-miR-3612, hsa-miR-3928-3p,
hsa-miR-503-3p, hsa-miR-7704, hsa-miR-1275, hsa-miR-513b-3p, hsa-let-7e-5p, hsa-miR-7113-5p, hsa-miR-448, hsa-miR-4434, hsa-miR-6792-3p, hsa-miR-7156-5p, hsa-miR-758-3p, hsa-miR-4251, hsa-miR-4485-5p, hsa-miR-1247-3p, hsa-miR-19b-3p, hsa-miR-132-3p, hsa-miR-7-2-3p, hsa-miR-3152-3p, hsa-miR-181a-2-3p, hsa-miR-1304-5p, hsa-miR-7152-3p, hsa-miR-4685-3p, hsa-miR-6875-3p, hsa-miR-4511, hsa-miR-429,
hsa-miR-3664-5p, hsa-miR-616-3p, hsa-miR-633, hsa-miR-26a-5p, hsa-miR-6510-3p, hsa-miR-6836-3p, hsa-miR-4690-3p, hsa-miR-6817-3p, hsa-miR-5691, hsa-miR-7114-5p, hsa-miR-6871-3p, hsa-miR-6832-5p, hsa-miR-6895-3p, hsa-miR-4499, hsa-miR-20a-5p, hsa-miR-3135a, hsa-miR-5692a, hsa-miR-574-3p, hsa-miR-126-5p, hsa-miR-4653-5p, hsa-miR-302c-3p, hsa-miR-6868-3p, hsa-miR-4689, hsa-miR-8485, hsa-miR-6777-3p,
hsa-miR-619-3p, hsa-miR-7-1-3p, hsa-miR-20b-5p, hsa-miR-496, hsa-miR-144-3p, hsa-miR-6888-5p, hsa-miR-625-5p, hsa-miR-6509-3p, hsa-miR-4755-5p, hsa-miR-604, hsa-miR-618, hsa-miR-3613-3p, hsa-miR-139-5p, hsa-miR-149-3p, hsa-miR-8063, hsa-miR-647, hsa-miR-3978, hsa-miR-32-5p, hsa-miR-29b-3p, hsa-miR-642a-5p, hsa-miR-6809-3p, hsa-miR-204-5p, hsa-miR-431-5p, hsa-miR-4779, hsa-miR-664b-3p,
hsa-miR-4728-5p, hsa-miR-4659b-3p, hsa-miR-5586-3p, hsa-miR-498-5p, hsa-miR-503-5p, hsa-miR-6134, hsa-miR-6511b-5p, hsa-miR-376b-5p, hsa-miR-1910-3p, hsa-miR-106b-5p, hsa-miR-663a, hsa-miR-6840-3p, hsa-miR-1295b-5p, hsa-miR-5196-5p, hsa-miR-6883-3p, hsa-miR-520a-3p, hsa-miR-5688, hsa-miR-4524a-3p, hsa-miR-1249-5p, hsa-miR-590-5p, hsa-miR-1228-3p, hsa-miR-5010-5p, hsa-miR-383-3p, hsa-miR-30c-2-3p, hsa-miR-548h-3p,
hsa-miR-371b-5p, hsa-miR-6736-3p, hsa-miR-302a-3p, hsa-miR-4739, hsa-miR-130b-5p, hsa-miR-4714-5p, hsa-miR-6765-5p, hsa-miR-146a-3p, hsa-miR-4666a-3p, hsa-miR-3713, hsa-miR-5685, hsa-miR-4275, hsa-miR-494-3p, hsa-miR-1203, hsa-miR-1-5p, hsa-let-7i-5p, hsa-miR-6893-5p, hsa-miR-520e-3p, hsa-let-7d-5p, hsa-miR-548ae-3p, hsa-miR-4713-5p, hsa-miR-8070, hsa-miR-4458, hsa-miR-6799-5p, hsa-miR-4486,
hsa-miR-3613-5p, hsa-miR-7107-3p, hsa-miR-4747-5p, hsa-miR-6892-3p, hsa-miR-490-3p, hsa-miR-7160-5p, hsa-miR-8057, hsa-miR-2116-3p, hsa-miR-2467-5p, hsa-miR-548d-3p, hsa-miR-7977, hsa-miR-520c-3p, hsa-miR-4267, hsa-miR-3175, hsa-miR-1253, hsa-miR-373-3p, hsa-miR-4733-3p, hsa-miR-301b-5p, hsa-miR-6764-5p, hsa-miR-9-5p, hsa-miR-4301, hsa-miR-4768-5p, hsa-miR-548ac, hsa-miR-329-3p, hsa-miR-302e,
hsa-miR-5089-5p, hsa-miR-6833-3p, hsa-miR-6841-3p, hsa-miR-574-5p, hsa-miR-6884-3p, hsa-miR-1296-3p, hsa-miR-6846-3p, hsa-miR-6785-5p, hsa-miR-372-3p, hsa-miR-3667-3p, hsa-miR-3122, hsa-miR-6729-5p, hsa-miR-3689b-3p, hsa-miR-6758-3p, hsa-miR-6870-5p, hsa-miR-27a-3p, hsa-miR-378j, hsa-miR-211-5p, hsa-miR-30d-3p, hsa-miR-6825-5p, hsa-miR-192-5p, hsa-miR-199a-5p, hsa-miR-6856-3p, hsa-miR-3194-3p, hsa-miR-4767,
hsa-miR-4783-5p, hsa-miR-4533, hsa-miR-7106-3p, hsa-miR-4684-5p, hsa-miR-6883-5p, hsa-miR-194-3p, hsa-miR-2114-5p, hsa-miR-7703, hsa-miR-1914-5p, hsa-miR-6780a-5p, hsa-miR-450a-1-3p, hsa-miR-6072, hsa-miR-6831-5p, hsa-miR-7110-3p, hsa-miR-4279, hsa-miR-30b-3p, hsa-miR-675-5p, hsa-miR-6779-5p, hsa-miR-579-3p, hsa-miR-145-5p, hsa-let-7g-5p, hsa-miR-9500, hsa-miR-130a-3p, hsa-miR-924, hsa-let-7f-5p,
hsa-miR-7111-5p, hsa-miR-939-5p, hsa-miR-3937, hsa-miR-451a, hsa-miR-744-5p, hsa-miR-301a-5p, hsa-miR-6811-5p, hsa-miR-423-5p, hsa-miR-181c-5p, hsa-miR-500b-3p, hsa-miR-129-5p, hsa-miR-548aj-3p, hsa-miR-375-3p, hsa-miR-30c-5p, hsa-miR-98-5p, hsa-miR-1273h-5p, hsa-miR-7844-5p, hsa-miR-6731-5p, hsa-miR-3120-5p, hsa-miR-3132, hsa-miR-5681b, hsa-miR-6805-3p, hsa-miR-4294, hsa-miR-4455, hsa-miR-4273,
hsa-miR-623, hsa-miR-6720-5p, hsa-miR-4673, hsa-miR-8055, hsa-miR-508-5p, hsa-miR-4683, hsa-miR-4451, hsa-miR-128-3p, hsa-miR-3156-5p, hsa-miR-937-5p, hsa-miR-520h, hsa-miR-661, hsa-miR-619-5p, hsa-miR-766-5p, hsa-miR-6749-3p, hsa-miR-4284, hsa-miR-5006-3p, hsa-miR-367-3p, hsa-miR-197-5p, hsa-miR-153-5p, hsa-miR-199b-5p, hsa-miR-4753-3p, hsa-miR-6873-3p, hsa-miR-93-5p, hsa-miR-887-5p,
hsa-miR-3681-3p, hsa-miR-6832-3p, hsa-miR-3154, hsa-miR-455-3p, hsa-miR-4743-5p, hsa-miR-5681a, hsa-miR-2276-5p, hsa-miR-124-3p, hsa-miR-6769a-3p, hsa-miR-1-3p, hsa-miR-6842-3p, hsa-miR-6818-3p, hsa-miR-3182, hsa-miR-1248, hsa-miR-92a-3p, hsa-miR-5696, hsa-miR-8071, hsa-miR-26b-5p, hsa-miR-873-3p, hsa-miR-766-3p, hsa-miR-6894-3p, hsa-miR-4677-5p, hsa-miR-486-5p, hsa-miR-4537, hsa-miR-576-5p,
hsa-miR-1197, hsa-miR-6879-3p, hsa-miR-1827, hsa-miR-1825, hsa-miR-4496, hsa-miR-3156-3p, hsa-miR-362-3p, hsa-miR-5703, hsa-miR-302b-3p, hsa-miR-372-5p, hsa-miR-4731-5p, hsa-miR-340-5p, hsa-miR-520b-3p, hsa-miR-373-5p, hsa-miR-30c-1-3p, hsa-miR-29b-1-5p, hsa-miR-188-3p, hsa-miR-6807-5p, hsa-miR-4320, hsa-miR-593-3p, hsa-miR-4421, hsa-let-7c-5p, hsa-miR-6512-3p, hsa-miR-520d-3p, hsa-miR-6742-3p,
hsa-miR-3620-3p, hsa-miR-4723-5p, hsa-miR-3116, hsa-miR-504-5p, hsa-miR-4263, hsa-miR-665, hsa-miR-133b, hsa-miR-1304-3p, hsa-miR-4649-5p, hsa-miR-4752, hsa-miR-146b-5p, hsa-miR-497-3p, hsa-miR-1224-5p, hsa-miR-4691-3p, hsa-miR-5001-3p, hsa-miR-548am-3p, hsa-miR-6502-3p, hsa-miR-17-5p, hsa-miR-4252, hsa-miR-365a-3p, hsa-miR-221-3p, hsa-miR-3689c, hsa-miR-5699-3p, hsa-miR-21-5p, hsa-miR-4330,
hsa-miR-6773-3p, hsa-miR-3675-3p, hsa-miR-4685-5p, hsa-miR-548c-3p, hsa-miR-4726-3p, hsa-miR-31-5p, hsa-miR-3191-5p, hsa-miR-3927-3p, hsa-miR-526b-3p, hsa-miR-7975, hsa-miR-4487, hsa-miR-6506-5p, hsa-miR-146a-5p, hsa-miR-3672, hsa-miR-107, hsa-miR-4793-3p, hsa-miR-649, hsa-miR-6761-5p, hsa-miR-6762-3p, hsa-miR-6855-3p, hsa-miR-548aq-3p, hsa-miR-6732-5p, hsa-miR-186-3p, hsa-miR-150-5p, hsa-miR-627-3p,
hsa-miR-363-3p, hsa-miR-215-5p, hsa-miR-512-3p, hsa-miR-5194, hsa-miR-3150a-3p, hsa-miR-4668-5p, hsa-miR-6849-3p, hsa-miR-494-5p, hsa-miR-6778-3p, hsa-miR-548x-3p, hsa-miR-495-3p, hsa-miR-6798-3p, hsa-miR-1224-3p, hsa-miR-3915, hsa-miR-1281, hsa-miR-1914-3p, hsa-miR-3197, hsa-miR-7106-5p, hsa-miR-92b-3p, hsa-miR-519d-3p, hsa-miR-4329, hsa-miR-3065-3p, hsa-miR-1260a, hsa-miR-4772-3p, hsa-miR-30e-3p,
hsa-miR-8056, hsa-miR-124-5p, hsa-miR-1250-3p, hsa-miR-765, hsa-miR-122-5p, hsa-miR-126-3p, hsa-miR-484, hsa-miR-6859-3p, hsa-miR-4756-5p, hsa-miR-7849-3p, hsa-miR-5589-5p, hsa-miR-125a-3p, hsa-miR-2467-3p, hsa-miR-106a-5p, hsa-miR-6738-3p, hsa-miR-7-5p, hsa-miR-6808-5p, hsa-miR-6753-3p, hsa-miR-6864-3p, hsa-miR-6765-3p, hsa-miR-942-5p, hsa-miR-6839-5p, hsa-miR-6763-5p, hsa-miR-4256, hsa-miR-6734-5p,
hsa-miR-24-3p, hsa-miR-9-3p, hsa-miR-335-5p, hsa-miR-23a-3p, hsa-miR-4433a-5p, hsa-miR-650, hsa-miR-4281, hsa-miR-554, hsa-miR-4645-5p, hsa-miR-4650-3p, hsa-miR-4727-5p, hsa-miR-4513, hsa-miR-15b-5p, hsa-miR-520g-3p, hsa-miR-3662, hsa-miR-6837-5p, hsa-miR-6788-5p, hsa-miR-4781-5p, hsa-miR-6755-5p, hsa-let-7b-5p, hsa-miR-940, hsa-miR-1260b, hsa-miR-371a-5p, hsa-miR-622, hsa-miR-583,
hsa-miR-202-5p, hsa-miR-6739-3p, hsa-miR-4659a-3p, hsa-miR-383-5p, hsa-miR-5193, hsa-miR-4522, hsa-miR-7111-3p, hsa-miR-376c-5p, hsa-miR-4691-5p, hsa-miR-483-3p, hsa-miR-340-3p, hsa-miR-185-5p, hsa-miR-8081, hsa-miR-616-5p, hsa-miR-136-5p, hsa-miR-142-3p, hsa-miR-6513-5p, hsa-miR-422a, hsa-miR-548z, hsa-miR-1915-3p, hsa-miR-3184-5p, hsa-miR-454-5p, hsa-miR-7851-3p, hsa-miR-3913-5p, hsa-miR-548ah-3p,
hsa-miR-6884-5p, hsa-miR-141-5p, hsa-miR-7152-5p, hsa-miR-203a-3p, hsa-miR-133a-3p, hsa-miR-6089, hsa-miR-3148, hsa-miR-502-5p, hsa-miR-34a-5p, hsa-miR-6797-5p, hsa-miR-1226-3p, hsa-miR-637, hsa-miR-3921, hsa-miR-1237-3p, hsa-miR-1236-3p, hsa-miR-302d-3p, hsa-miR-30a-3p, hsa-miR-532-3p, hsa-miR-6891-3p, hsa-miR-148b-3p, hsa-miR-6738-5p, hsa-miR-22-5p, hsa-miR-137-3p, hsa-miR-4516, hsa-miR-548j-3p,
hsa-miR-184, hsa-let-7a-5p, hsa-miR-4287, hsa-miR-6499-3p, hsa-miR-5088-3p, hsa-miR-155-5p, hsa-miR-6770-5p, hsa-miR-345-5p, hsa-miR-4531, hsa-miR-27b-3p, hsa-miR-519d-5p, hsa-miR-4665-5p, hsa-miR-215-3p, hsa-miR-19a-3p, hsa-miR-335-3p

microRNA set: Intestinal immune network for IgA production
